Organism: Schizosaccharomyces pombe
Source: Gene Ontology annotations
Aspect: cellular component
Evidence codes: IBA biological aspect of ancestor; IDA direct assay; IEA electronic annotation; IPI physical interaction; ISS sequence or structural similarity

Genes annotated directly (2):
- cwg2: part of, IDA PMID:9781874; IPI PMID:9781874; IEA; ISS; 1 more
- cwp1: part of, IDA PMID:9781874; IPI PMID:9781874; ISS; IBA

GO term: CAAX-protein geranylgeranyltransferase complex
A heterodimeric enzyme, composed of an alpha and a beta subunit. Participates in the post-translational C-terminal modification of several small GTPases, allowing their targeting to the membrane.
Identifier: GO:0005953
Parent terms: is a intracellular protein-containing complex; is a transferase complex
